Organism: Homo sapiens
Source: Enrichr library Orphanet Augmented 2021
Set type: genes associated with a disease
Resource: http://www.orphadata.org/

Genes (105):
- AIF1 (allograft inflammatory factor 1)
- ALOX5AP (arachidonate 5-lipoxygenase activating protein)
- AOAH (acyloxyacyl hydrolase)
- APBB1IP (amyloid beta precursor protein binding family B member 1 interacting protein)
- ARHGAP25 (Rho GTPase activating protein 25)
- ARHGAP30 (Rho GTPase activating protein 30)
- ARHGAP9 (Rho GTPase activating protein 9)
- BIN2 (bridging integrator 2)
- C11orf21 (chromosome 11 open reading frame 21)
- C16orf54 (chromosome 16 open reading frame 54)
- C1orf162 (chromosome 1 open reading frame 162)
- CCL4 (C-C motif chemokine ligand 4)
- CCR2 (C-C motif chemokine receptor 2)
- CCR5 (C-C motif chemokine receptor 5)
- CD2 (CD2 molecule)
- CD244 (CD244 molecule)
- CD300A (CD300a molecule)
- CD37 (CD37 molecule)
- CD3E (CD3 epsilon subunit of T-cell receptor complex)
- CD48 (CD48 molecule)
- CD52 (CD52 molecule)
- CD53 (CD53 molecule)
- CD69 (CD69 molecule)
- CD74 (CD74 molecule)
- CD84 (CD84 molecule)
- CD86 (CD86 molecule)
- CEACAM21 (CEA cell adhesion molecule 21)
- CSF2RB (colony stimulating factor 2 receptor subunit beta)
- CST7 (cystatin F)
- CTLA4 (cytotoxic T-lymphocyte associated protein 4)
- CTSS (cathepsin S)
- CYTH4 (cytohesin 4)
- CYTIP (cytohesin 1 interacting protein)
- DOCK2 (dedicator of cytokinesis 2)
- DOK2 (docking protein 2)
- DPEP2 (dipeptidase 2)
- EVI2A (ecotropic viral integration site 2A)
- EVI2B (ecotropic viral integration site 2B)
- FCER1G (Fc epsilon receptor Ig)
- FGR (FGR proto-oncogene, Src family tyrosine kinase)
- GBP5 (guanylate binding protein 5)
- GIMAP5 (GTPase, IMAP family member 5)
- GIMAP6 (GTPase, IMAP family member 6)
- GMFG (glia maturation factor gamma)
- GPR183 (G protein-coupled receptor 183)
- GPR65 (G protein-coupled receptor 65)
- HCLS1 (hematopoietic cell-specific Lyn substrate 1)
- HCST (hematopoietic cell signal transducer)
- HLA-DPA1 (major histocompatibility complex, class II, DP alpha 1)
- HLA-DPB1 (major histocompatibility complex, class II, DP beta 1)
- IKZF1 (IKAROS family zinc finger 1)
- IL10RA (interleukin 10 receptor subunit alpha)
- IL16 (interleukin 16)
- IL2RG (interleukin 2 receptor subunit gamma)
- IRAG2 (inositol 1,4,5-triphosphate receptor associated 2)
- ITGAL (integrin subunit alpha L)
- ITGAX (integrin subunit alpha X)
- ITGB2 (integrin subunit beta 2)
- JAML (junction adhesion molecule like)
- LAIR1 (leukocyte associated immunoglobulin like receptor 1)
- LAPTM5 (lysosomal protein transmembrane 5)
- LCP2 (lymphocyte cytosolic protein 2)
- LILRB2 (leukocyte immunoglobulin like receptor B2)
- LSP1 (lymphocyte specific protein 1)
- LST1 (leukocyte specific transcript 1)
- LY86 (lymphocyte antigen 86)
- MNDA (myeloid cell nuclear differentiation antigen)
- MYO1F (myosin IF)
- MYO1G (myosin IG)
- NCF1 (neutrophil cytosolic factor 1)
- NCF1B (neutrophil cytosolic factor 1B (pseudogene))
- NCF1C (neutrophil cytosolic factor 1C (pseudogene))
- NCF4 (neutrophil cytosolic factor 4)
- NCKAP1L (NCK associated protein 1 like)
- NKG7 (natural killer cell granule protein 7)
- P2RY10 (P2Y receptor family member 10)
- PARVG (parvin gamma)
- PIK3CG (phosphatidylinositol-4,5-bisphosphate 3-kinase catalytic subunit gamma)
- PIK3R5 (phosphoinositide-3-kinase regulatory subunit 5)
- PLEK (pleckstrin)
- PRTN3 (proteinase 3)
- PSTPIP1 (proline-serine-threonine phosphatase interacting protein 1)
- PTPN22 (protein tyrosine phosphatase non-receptor type 22)
- PTPN7 (protein tyrosine phosphatase non-receptor type 7)
- PTPRC (protein tyrosine phosphatase receptor type C)
- RASAL3 (RAS protein activator like 3)
- RCSD1 (RCSD domain containing 1)
- RNASE6 (ribonuclease A family member 6)
- S1PR4 (sphingosine-1-phosphate receptor 4)
- SAMSN1 (SAM domain, SH3 domain and nuclear localization signals 1)
- SASH3 (SAM and SH3 domain containing 3)
- SELL (selectin L)
- SELPLG (selectin P ligand)
- SLA (Src like adaptor)
- SLAMF1 (signaling lymphocytic activation molecule family member 1)
- SLAMF6 (SLAM family member 6)
- SNX20 (sorting nexin 20)
- TAGAP (T cell activation RhoGTPase activating protein)
- TASL (TLR adaptor interacting with endolysosomal SLC15A4)
- TIPE2 (TNF alpha induced protein 8 like 2)
- TNFRSF1B (TNF receptor superfamily member 1B)
- TNFSF8 (TNF superfamily member 8)
- TRAF3IP3 (TRAF3 interacting protein 3)
- TYROBP (transmembrane immune signaling adaptor TYROBP)
- WAS (WASP actin nucleation promoting factor)

Set: Granulomatosis with polyangiitis ORPHA:900
